PD232004
Homo sapiens, Probes & Drugs

Targets (9):
- ALDH1A1 (aldehyde dehydrogenase 1 family member A1): biochemical pActivity 4.9
- DNAB: biochemical pActivity 4.33
- FTL (ferritin light chain): biochemical pActivity 4.45
- KDM4E (lysine demethylase 4E): biochemical pActivity 4.6
- KMT2A (lysine methyltransferase 2A): biochemical pActivity 4.85
- LMNA (lamin A/C): biochemical pActivity 8.49
- MAPT (microtubule associated protein tau): biochemical pActivity 4.9
- RORC (RAR related orphan receptor C): biochemical pActivity 4.6
- TGR: biochemical pActivity 6.35
